regulation of apoptotic cell clearance (GO:2000425)
Homo sapiens, miEAA, GO Annotations indirect mature

microRNAs (7):
hsa-miR-127-3p, hsa-miR-34a-5p, hsa-miR-375-3p, hsa-miR-1285-3p, hsa-miR-7-5p, hsa-miR-30a-5p, hsa-miR-155-5p
